Organism: Mus musculus (genes given as human orthologs)
Source: Harmonizome dataset WikiPathways Pathways 2014
Set type: pathway

Genes (23):
SARS2, SEPHS1, SP3, RPL30, SELENBP1, NFKB1, POU2F1, SP1, CTH, FOS, TRNAU1AP, SARS1, PSTK, SCLY, NFE2L2, CREM, EEFSEC, RELA, SECISBP2, SEPSECS, JUN, FABP1, GPX6

Set: Selenium metabolism/Selenoproteins(Mus musculus)
Link: http://www.wikipathways.org/instance/WP108_r69772
